PMC5842026-mmc3.xlsx-TFs Overlap iTreg Th17-42 Th17 Up
Homo sapiens, Enrichr library Rummagene signatures

Study: PMC5842026
Set type: gene sets mined from supplementary tables of open-access papers
Resource: https://rummagene.com/

Labelled up (45):
- TFEB (transcription factor EB)
- IRF9 (interferon regulatory factor 9)
- FLI1 (Fli-1 proto-oncogene, ETS transcription factor)
- NFKBIZ (NFKB inhibitor zeta)
- ZBTB20 (zinc finger and BTB domain containing 20)
- PPP1R13L (protein phosphatase 1 regulatory subunit 13 like)
- KLF6 (KLF transcription factor 6)
- GTF2H2 (general transcription factor IIH subunit 2)
- PCBP3 (poly(rC) binding protein 3)
- IRF4 (interferon regulatory factor 4)
- RBPMS (RNA binding protein, mRNA processing factor)
- FOSB (FosB proto-oncogene, AP-1 transcription factor subunit)
- ELL3 (elongation factor for RNA polymerase II 3)
- ZNF219 (zinc finger protein 219)
- HIVEP1 (HIVEP zinc finger 1)
- ETV5 (ETS variant transcription factor 5)
- GTF2H2C (GTF2H2 family member C)
- DACH1 (dachshund family transcription factor 1)
- BCL11A (BCL11 transcription factor A)
- FOXO1 (forkhead box O1)
- AEBP2 (AE binding protein 2)
- AFF1 (ALF transcription elongation factor 1)
- GLIS2 (GLIS family zinc finger 2)
- SPI1 (Spi-1 proto-oncogene)
- GTF2H2C_2 (GTF2H2 family member C, copy 2)
- MNDA (myeloid cell nuclear differentiation antigen)
- HES1 (hes family bHLH transcription factor 1)
- NLRC5 (NLR family CARD domain containing 5)
- BATF (basic leucine zipper ATF-like transcription factor)
- GTF2IRD1 (GTF2I repeat domain containing 1)
- GRIP1 (glutamate receptor interacting protein 1)
- EGR2 (early growth response 2)
- ZBTB18 (zinc finger and BTB domain containing 18)
- PYHIN1 (pyrin and HIN domain family member 1)
- GRHL1 (grainyhead like transcription factor 1)
- STAT3 (signal transducer and activator of transcription 3)
- ID1 (inhibitor of DNA binding 1)
- RFX2 (regulatory factor X2)
- RBFOX2 (RNA binding fox-1 homolog 2)
- TRIM25 (tripartite motif containing 25)
- NR2F6 (nuclear receptor subfamily 2 group F member 6)
- STAT2 (signal transducer and activator of transcription 2)
- VAV1 (vav guanine nucleotide exchange factor 1)
- ARID5A (AT-rich interaction domain 5A)
- NOTCH1 (notch receptor 1)
